Organism: Caenorhabditis elegans
Source: WormEnrichr library Coexpression Predicted GO Biological Process 2018
Set type: genes predicted for the term from their co-expression with genes already linked to it

Genes (200):
gpa-7, unc-77, mec-1, dgk-1, cccp-1, npr-3, jac-1, mapk-15, mgl-2, amt-3, unc-49, gbb-1, glr-3, sad-1, dyn-1, camt-1, unc-79, dop-1, scd-2, hif-1, unc-18, glc-3, pdfr-1, madd-4, unc-104,
dlk-1, acy-1, unc-73, unc-2, marc-5, cho-1, tpa-1, aex-3, unc-70, unc-36, feh-1, plc-1, K09E9.4, sma-9, npr-16, cha-1, unc-80, nkb-1, unc-44, dop-2, pde-6, cdk-14, slo-1, rab-3, unc-14,
sbt-1, trk-1, F54C9.7, exc-7, cab-1, dep-1, unc-13, egl-10, tbc-16, nlg-1, M03C11.1, lin-59, ubc-21, pck-1, flp-1, grk-2, dyc-1, gpcp-1, snf-11, gar-3, che-12, gpb-1, acy-2, egl-21, twk-17,
cal-4, plx-2, ptp-3, kcc-2, gbb-2, ptl-1, hlh-30, ceh-24, unc-53, egl-19, rga-6, ckr-2, glr-5, egl-2, F21D12.3, unc-43, ida-1, aat-5, gar-1, cdka-1, ceh-14, olrn-1, nca-2, cca-1, ubc-17,
atgp-1, unc-25, lgc-56, syg-1, daf-37, unc-16, acy-3, cmk-1, lin-18, twk-39, gar-2, lron-14, slo-2, pde-1, jnk-1, unc-17, snt-1, pde-3, pde-4, ccb-1, trp-1, flp-18, zag-1, cpna-5, ckk-1,
unc-7, sem-4, F10E7.9, tyra-3, sta-1, unc-82, hda-4, unc-31, unc-103, unc-58, syd-1, deb-1, unc-9, avr-14, abts-3, kin-36, trp-2, tag-180, ser-3, tbc-8, unc-51, bug-1, unc-41, cfi-1, tub-2,
ncx-4, unc-64, klu-1, kin-1, eat-4, lin-14, soc-2, nep-2, kin-29, tom-1, B0198.3, egl-44, egl-8, rbf-1, dop-3, frm-3, daf-5, sng-1, jph-1, mca-3, exc-5, lgc-39, snt-4, madd-2, ceh-18,
rimb-1, nhr-6, zfh-2, clip-1, qui-1, svh-5, nhr-3, mef-2, lgc-46, lin-2, unc-10, dop-5, rig-6, lgc-50, mgl-3, saeg-1, kin-2, tax-6, pkc-1, lad-2, nlp-14, gnrr-4, sol-1, tmc-1, mrp-1

Set: positive regulation of acetylcholine secretion, neurotransmission (GO:0014057)
